GOBP_CARDIAC_ATRIUM_DEVELOPMENT
Homo sapiens, MSigDB 2026.2.Hs, GO biological process

cardiac atrium development

Exact source: GO:0003230

Members (28):
- GJA5 (gap junction protein alpha 5)
- GATA4 (GATA binding protein 4)
- DAND5 (DAN domain BMP antagonist family member 5)
- ACVR1 (activin A receptor type 1)
- NOTCH2 (notch receptor 2)
- TGFB2 (transforming growth factor beta 2)
- ANK2 (ankyrin 2)
- PROX1 (prospero homeobox 1)
- NPHP3 (nephrocystin 3)
- SHOX2 (SHOX homeobox 2)
- SOX4 (SRY-box transcription factor 4)
- MESP1 (mesoderm posterior bHLH transcription factor 1)
- ISL1 (ISL LIM homeobox 1)
- ZFPM1 (zinc finger protein, FOG family member 1)
- ENG (endoglin)
- MDM4 (MDM4 regulator of p53)
- NKX2-5 (NK2 homeobox 5)
- DLL4 (delta like canonical Notch ligand 4)
- TBX20 (T-box transcription factor 20)
- BMP2 (bone morphogenetic protein 2)
- WNT5A (Wnt family member 5A)
- NOG (noggin)
- WNT11 (Wnt family member 11)
- MYH6 (myosin heavy chain 6)
- BMPR2 (bone morphogenetic protein receptor type 2)
- NOTCH1 (notch receptor 1)
- HEY2 (hes related family bHLH transcription factor with YRPW motif 2)
- BMP10 (bone morphogenetic protein 10)
